Organism: Dictyostelium discoideum
Source: Gene Ontology annotations
Aspect: molecular function
Evidence codes: IEA electronic annotation; ISS sequence or structural similarity

Genes annotated directly (1):
- adprh: enables, IEA; ISS

GO term: ADP-ribosylarginine-[protein] hydrolase activity
Catalysis of the reactions: H2O + N(omega)-(ADP-D-ribosyl)-L-arginyl-[protein] = ADP-D-ribose + L-arginyl-[protein], and H2O + N(omega)-(ADP-D-ribosyl)-L-arginine = ADP-D-ribose + L-arginine.
Identifier: GO:0003875
Synonyms: ADP-ribosylarginine hydrolase activity; ADPribosylarginine hydrolase activity
Parent terms: is a hydrolase activity, hydrolyzing N-glycosyl compounds; is a catalytic activity, acting on a protein
